Organism: Homo sapiens
Source: miEAA, miRTarBase mature

microRNAs (2):
hsa-miR-335-5p, hsa-miR-98-5p

microRNA set: BTN2A1
